# EXO5

Organism: Homo sapiens
Source: miEAA, miRTarBase mature

microRNAs (55):
- hsa-miR-526b-3p
- hsa-miR-548l
- hsa-miR-1208
- hsa-miR-6074
- hsa-miR-6736-3p
- hsa-miR-4279
- hsa-miR-7111-3p
- hsa-miR-6778-3p
- hsa-miR-93-5p
- hsa-miR-3611
- hsa-miR-664a-3p
- hsa-miR-524-5p
- hsa-miR-373-3p
- hsa-miR-520d-3p
- hsa-miR-222-3p
- hsa-miR-20b-5p
- hsa-miR-520a-3p
- hsa-miR-520e-3p
- hsa-miR-372-3p
- hsa-miR-302e
- hsa-miR-6787-3p
- hsa-miR-302c-3p
- hsa-miR-1283
- hsa-miR-5697
- hsa-miR-6071
- hsa-miR-221-3p
- hsa-miR-3973
- hsa-miR-520b-3p
- hsa-miR-6760-3p
- hsa-miR-20a-5p
- hsa-miR-17-5p
- hsa-miR-4695-3p
- hsa-miR-520d-5p
- hsa-miR-106b-5p
- hsa-miR-1304-3p
- hsa-miR-6516-3p
- hsa-miR-150-5p
- hsa-miR-187-5p
- hsa-miR-7110-3p
- hsa-miR-562
- hsa-miR-519d-3p
- hsa-miR-106a-5p
- hsa-miR-3183
- hsa-miR-3150a-5p
- hsa-miR-3622b-5p
- hsa-miR-302d-3p
- hsa-miR-6814-5p
- hsa-miR-6769b-3p
- hsa-miR-3150b-5p
- hsa-miR-520c-3p
- hsa-miR-302b-3p
- hsa-miR-4723-3p
- hsa-miR-6828-3p
- hsa-miR-302a-3p
- hsa-miR-548v
